Organism: Mus musculus (genes given as human orthologs)
Source: Harmonizome dataset Allen Brain Atlas Adult Mouse Brain Tissue Gene Expression Profiles
Set type: tissue
Association: gene-tissue associations by differential expression of gene across tissues
Measurement: gene expression by in situ hybridization

High expression (641):
ATP6V0B, GALNT12, RTKN, SDR16C5, ZNF408, LAMP1, FGF13, SEZ6L2, AKAP6, KIF1A, SELENOV, SLC22A15, PTK7, SLC35B4, LY75, RAN, LRRC10B, RIMS4, SNAP91, TMEM230, SACK1E, KLHDC2, MMP19, EEA1, SULT4A1,
KCNG1, GBE1, CRH, ABTB2, GJD2, POU4F1, LGSN, CHP1, NRCAM, HERC6, SETBP1, RAB11FIP5, KCNA7, TTC9, TRAK1, PIGW, NALF1, DPYSL4, LMO2, PEX11B, ARHGAP44, PKD1L3, NFE2L2, ATP5F1A, TRAPPC1,
LCMT2, SFN, ELMOD3, TOP2A, UNC93A, WNT2B, MORF4L1, ABCD4, SLC6A15, ANO2, L3HYPDH, CNIH3, COPS6, CENPK, JKAMP, H3C8, KLHL15, MED8, SPRR1A, ETV3, ANKRD46, RANBP1, TMUB2, CXCL3, MTMR3,
ADAM19, TAF1D, AQR, CCDC34, PDK3, APP, INSIG1, CREB3L1, REEP1, KCNA10, CRADD, UBA3, SPOCK2, ACSL1, RPS27A, DENND5A, FRMD4B, DNAJB7, TESK1, SPDL1, BECN1, GCNT3, DCN, MAP3K20, PREB,
TMF1, KANSL2, NOD2, SUPT3H, BMPR2, OAZ1, GAS1, HECTD2, GBA1, NTF4, COPG2, PNRC1, GMFB, EIF3F, SLC25A25, KXD1, MAP1A, CCT8, OR52L1, C3, TBC1D9B, PLK1, SACK1H, PTPN18, MRPS2,
UBR4, TMED5, ENTREP1, CXCL16, ATP5PB, MLLT11, PPP2R3C, BCL2L12, CCKAR, SZT2, FAM170A, BAZ2B, TIMM22, POU4F3, DPT, MLXIPL, CTSW, CADPS, AQP9, CBX8, CHURC1, NOC3L, CDC50A, TPI1, CDC42BPB,
PLCXD2, TNFRSF21, MEN1, AGPAT3, HGH1, BPNT2, CNR2, ACSL5, TWNK, SLC38A12, CLN8, SLC6A14, TMPRSS5, EIF3D, PRKAB1, APLNR, CCDC47, GLT1D1, MTAP, DNAH11, ODF2L, VNN1, PTPRT, DLX5, EPB41L1,
ACRBP, PSMC6, SEMA4A, TRAM2, GRIN3B, HMGA1, BTD, PSMB6, ABCC2, SEC16B, ESS2, HARS2, MKI67, VCP, DHRS7, DYNLT2B, STARD4, CSDE1, ZNRD2, MPZ, RASSF2, FXR1, KLRG2, DNAI7, COPS9,
PEX5L, RCL1, METTL24, GPN3, ADRA1D, G0S2, FJX1, DMWD, PTDSS1, TSC22D1, IHO1, KLF7, SDHD, CCNDBP1, DNAJA1, EEF2, DCST1, RGS19, PADI2, SHH, HDLBP, PSMB7, MFSD6, DNMT3A, ST8SIA4,
TMEM163, TCFL5, FGF20, PYGO2, ANKRD33, NACA, NME2, TMEM160, KRT32, GFI1B, WNT8B, ATG14, ATP6AP2, IDNK, NDUFAF1, SAXO1, IL12RB1, IRF9, TMEM140, TRMT112, APBB2, UTP6, TLE6, LIPT2, SLC5A1,
PSMD11, MPHOSPH8, HSPB1, ABHD10, LRRN4, MYC, TMEM220, IRAK1, PRSS42P, REEP5, RARA, SLC35F6, TANGO6, MYB, UBE2O, CLTA, CFAP298, FRS3, MYH13, TCF25, IL31RA, BTBD1, TGM5, PDE4B, DHX37,
PIKFYVE, KRT4, MSH6, PTPMT1, ANGPTL6, HLX, WDR31, MC3R, STXBP1, GP9, UROD, OTOG, SNCG, RPAP1, LARP6, TRAF5, SURF1, HOXD4, GABRG1, CCR6, ABCA7, ANO9, COX4I1, IL20RA, FAM170B,
CDKN2B, RHOA, FKTN, SFRP1, DDR1, RHOV, CAPN3, COPS3, AANAT, TLR5, CLYBL, FAM120A, IKBKB, GDI2, RAX, LIPI, CER1, GPX7, PLK3, COPS5, APAF1, ZNF502, TENT5D, GPR108, HEMK2,
BIN1, DOK4, BBS7, SPATA20, SRPRB, ACAD9, MAP4K4, HAX1, MDGA1, KRT31, C3orf52, CAVIN2, GPHA2, UBQLNL, G6PD, GFAP, SPEN, SPRYD3, MORF4L2, HSCB, AURKAIP1, GPRIN2, ACTA1, YWHAH, POLR2B,
TAT, SNX8, PARP16, ZNF358, SLCO3A1, GALNT15, CREG2, VRTN, GAB1, TULP4, HTR2A, PKIG, CBY2, OLFM4, NPC1L1, HNF4A, SIN3A, CARMIL2, NLRP2, USO1, RIC8A, NPDC1, KREMEN2, ABHD11, METTL14,
TNNI3, RUNX1, LAMTOR2, KRTCAP2, GOT2, RTKN2, SRGAP3, PPP2R1B, BEX3, NFKBIE, KLHDC10, SLC5A6, PPIA, OLFM2, ABCA4, KCP, C1orf53, TBX15, COX6A1, CASP8AP2, CRISPLD2, PIK3C3, CSK, PLEKHS1, NR1D1,
ARF4, FSD1, FECH, EIF4ENIF1, ACTA2, MAP4K5, TTC1, HS1BP3, RELB, F11, LDLR, TSC22D4, MRPL19, CNDP1, SCARB1, PLAAT3, MRPS18A, KLHL24, AIFM2, TMEM114, GABARAP, FADS3, ANGPTL1, ST3GAL3, LHX4,
CCDC185, DKK4, B4GALNT2, TMEM150C, SIGLEC9, TNS2, ATRX, AIRE, RSPO3, ERAS, EME1, PGP, CNOT6, PTS, HGS, GSR, WNT10B, FOXI1, LGALS9B, DBT, F7, TAS2R1, ZNF341, PLG, AVL9,
PRLHR, KLF1, UCK1, CD46, ATP6AP1, SERPINA3, LHX5, ELAC2, PCBP3, TADA2A, SEMA5B, TAAR2, SLC12A8, LAYN, PDPN, FAM209B, SLC35B2, CNTN2, SIT1, NPVF, SNAPIN, HAO1, KCNA6, DBNL, PALB2,
RBM38, EVA1A, ASB11, OMG, ISG15, ARHGEF1, LIG1, SHQ1, SNF8, ESPL1, SUCLA2, MBP, CRLF2, CIDEB, NCOA4, MPP1, C21orf91, WDR70, TAGLN3, OCIAD1, LGALS1, EIF5, ADM, C2CD4A, GJA8,
STC1, SLC38A1, MS4A6A, OXA1L, EMD, CPSF2, NFAM1, FAM168B, TGFB3, TMCO5A, WNT1, CTBP1, EFHD1, OAZ2, ARL14, NOL3, FRMD5, MMP15, TLN1, PPP2R1A, MAP6, SLC22A3, SMIM12, RGSL1, SH3BGRL2,
GPAT4, CNIH1, GRIPAP1, AKAP11, KMO, BPIFA3, RUSF1, BMPR1B, MED4, APC2, POU2F1, KLHL31, DCTD, KRTAP15-1, AQP5, DAP3, AGTR1, JUNB, KCNJ12, FOLR2, NDUFS8, CALCB, STAB2, EXOG, TMEM43,
ELF4, USP14, CEP164, AIF1, ATP13A2, TADA3, WASHC1, CBX2, S100A10, MYOT, CLDN11, ARHGAP35, ZNF474, SHOC2, CDCA4, ABCC6, MDK, PREP, DPYSL5, TRMT10A, SNX32, LRRC34, ZC3HAV1L, NDUFAF2, ANKRD35,
MRPL32, EIF1B, TCP11L1, PFN1, CCDC32, PURG, KLK6, AHNAK2, MGST3, HS3ST1, WNT4, CRPPA, TIGD4, SFRP2, MCRIP2, ITGA3, HOXA9, TNFRSF11B, SNURF, SYNC, OCM, ADCY3, SLU7, ANKMY1, CCNA1,
FRMPD1, OSTN, PAQR3, TRMT11, UQCRFS1, SLC10A5, MIMS1, MAST4, EPGN, E4F1, LYNX1, ZW10, SYNRG, CD5, GREB1L, SGO2, NAPG, H1-8, RTL8C, FANCA, SLC38A9, NSMCE1, TBC1D23, ENO1, ANXA4,
RTTN, PLA2G4A, MT-ND3, CRYGB, PPP1R14D, VEPH1, GGT6, DHRS9, CCNE2, MRPL39, FIG4, COX16, GEMIN5, AZIN2, CYBC1, SMIM20

Low expression (737):
FGF7, MMP28, GRTP1, PRRT4, ATF7IP, KDM3A, LCN2, METTL25B, TEX9, SIX5, GAL3ST2, RASSF10, PTK2, SLC46A3, CCDC125, MND1, RCN3, MAD2L1BP, CLEC7A, OTOP1, RGS13, BCL7A, NIBAN2, RPP25L, P2RX1,
AGBL3, TAF6L, H2BC17, BTN2A2, SLC22A1, CEMIP, AP1M2, CA5A, LYSMD4, TMEM120A, TDP1, MFAP3, PPARA, TJP2, MICOS13, SOX18, CES3, ANTXR2, DDX41, WNT3A, ELK4, SERPINB4, PAWR, RNF141, CDPF1,
C5AR2, ASGR2, SOX9, MACROH2A1, GALNT5, IL38, RIC1, PTPN6, NAGLU, ARK2N, TBC1D8, LRP5, SASH3, CDC42SE1, C1orf185, BMP8A, BCAR3, VAMP7, DHRS7B, UBL4B, REC114, TSKU, GPR50, GABRA1, SLCO1A2,
C5orf46, ARHGEF5, EXT2, EHHADH, COBLL1, MTMR1, AMOTL2, MTARC1, POFUT3, EMSY, CLNK, CTC1, TOR3A, TEX56P, MXD4, MIF4GD, RNF135, USP4, WNT2, EPHA10, NGF, THBS4, NEMP2, LGR6, IFITM5,
MYBPC3, SETD4, WHR1, RPE, TACC3, INO80, ZCCHC9, SVEP1, EIF3C, SSTR1, KCTD11, RNASE1, CARD11, FAM107A, BCAP29, CDC23, PIK3R2, LHPP, FAM110C, PSMD14, RBPMS, TES, CNOT9, CYBA, CD6,
IL1RAP, FPR2, GJC1, AKR1C4, TGFB2, OLFML3, BBS9, CDK5R2, LRP1, MLLT3, RHBDD1, MEGF6, S100G, ETV2, PCED1B, TMEM82, BRINP1, DHRS4, TMEM164, SNX2, C3AR1, ACAD10, CSF3R, TOGARAM2, ITGB7,
PDE4DIP, PDZRN4, TBC1D20, PPFIBP1, PRDM16, DCAF12, CBX7, RELL1, KCNN4, OR4K2, FAM133B, TMEM222, ZNF558, GRIN2C, RRS1, MAP10, MARCHF9, SLMAP, NUP107, AZI2, SORCS3, ODAPH, EN2, ITGB8, ARMCX6,
MYF6, DSG1, CD300E, VSIG2, VPS9D1, TRIL, SDHAF3, POGK, SH2D5, IL25, MRPS16, POLE, OAF, FBXO4, ITGBL1, OOEP, SLC35G6, ANKRD42, DGKH, ABCA8, B3GAT1, HSD17B4, SIKE1, NPHS2, TAF1A,
TCOF1, ELAPOR1, DMRTB1, RAB8B, KLF4, MED25, CACNG1, HCFC2, SCIN, EFNA1, GHDC, UGT2A1, INHA, FBXO21, TRIM6, SPON1, ELP6, GIMAP6, PCK1, LRRTM1, RPL22, BGN, MLLT1, ARIH2, DNAI4,
ZFAND6, DSN1, CD47, MAFF, ROM1, FLCN, KCTD12, DERL1, FAM220A, ARID4A, CKAP4, KIF16B, PCDHGA8, FOXM1, CDK2, UNC13B, CCDC158, TDRD5, PPA2, TIAL1, HECA, IQCE, MYCL, CDK17, CPOX,
ARHGAP29, C1QTNF4, NWD1, ASRGL1, RNASEL, SLC6A18, KDELR1, PEX3, NOX4, WNT5B, SNX18, SIX6, GRK6, SLC6A1, TUBGCP5, CEP112, SERPINF2, KIRREL1, C6orf141, FAM229B, ANGPTL7, EFNB1, THOC1, ATP6V0D1, PAPOLG,
IRF2, ACVRL1, GPX8, PTGER2, SCN5A, ENAM, TRAT1, RAC1, NXPE4, ELF1, PRSS57, ARSI, SETD3, SRSF10, PUM2, TAFA3, HS2ST1, GAPVD1, MOXD1, ZBTB34, NUDT3, PRPF6, NAA35, GRIK2, AEBP2,
GNB1L, LCN8, P3H3, RNF19A, HNRNPLL, PLAGL1, CYREN, IFFO2, JAZF1, SACK1A, PSD3, SIRAL2, KRT5, PGGT1B, ARHGAP31, GNAT2, IFIT2, GIPC1, AGPAT5, ACOT12, ABHD13, DNASE1, OR9A2, NDUFA5, IGFBP4,
CCDC17, CDC27, ATG13, MTO1, KLHL41, FLOT1, MUC6, PLA2G2F, GGA1, PTPRZ1, CCDC166, ACOT2, MRTO4, BCL9, ATP5PD, TMED7, CMKLR1, C10orf53, ZNF445, FKBP1A, NONO, LSM11, NPEPPS, CHD3, OSBPL2,
SIGLEC1, PABIR1, SMAP1, SELPLG, GRK4, A3GALT2, ZNF416, MRI1, MATR3, SPTBN4, SHTN1, MAPK7, POLA2, PCNX1, DCAKD, EIF2B1, MARCHF7, CDT1, GIT2, ELFN1, PARP6, PRCC, KLK5, AVEN, TAFA2,
TBC1D10A, EPYC, SPRY4, SRRT, CPS1, DNMT1, DCTN5, ARFGAP1, RICTOR, DISC1, SLC25A23, CNTROB, EIF4EBP1, CAVIN3, RPS3, HNRNPL, SFRP5, HSD11B1, PSD2, ERLEC1, SRD5A2, ZNF644, PAX3, CHPF2, THYN1,
LAMP2, DDO, BANP, ARG2, CDC40, FBXL7, FOXO3, ARL5C, FBLN2, DEF8, WASHC3, PGPEP1L, TTC5, BTG2, CTU1, GRM4, NUDT11, SDHC, SKAP2, SCLY, ERCC6L2, S1PR3, TECRL, ALAS1, PCED1A,
MMP10, EPHA5, KCNK4, LDB2, RNASE11, NFKBIZ, STXBP4, SEMA3F, METTL16, EYA3, ENPP1, DNAH12, CCDC89, ARCN1, CCN5, PIGS, THBS3, OVGP1, SEC22A, PHC1, TMEM86A, MSR1, CLIC1, FAM110D, PLEC,
TLL1, CILK1, NCKAP5, PRSS58, CHRNG, ALDH4A1, GPBP1, CIRBP, ZNF236, APBA3, SMYD5, PDLIM1, PTPN21, PRPF38A, ICOS, DCLRE1A, MYO3A, ZC3H12D, NOP2, GAMT, DOCK5, DGAT2, TASOR, FADD, CAPN6,
SLC27A1, ITGAM, MMP14, HPDL, EMILIN1, ALDH3A2, NRL, SOCS4, NPAS3, ZC3H10, NARF, SLC1A5, CCN1, KCNK5, SLC16A13, UBL7, FAM20B, DHX16, DUS3L, ILDR1, KCNK18, ARHGEF6, CFAP97, ELL, ALX4,
AGBL4, HNRNPDL, TOM1, GRIA2, TMBIM6, ADARB2, CETN1, SPG21, GPRC6A, ZYG11A, TDRD6, KCNMB3, FKBP10, SFI1, SLC39A11, ABRA, CUL1, NUSAP1, ACOT4, TNFSF13, CTDSP2, SLC10A2, DCLK2, SHANK3, KCNK16,
CHST7, ADIPOQ, LTBP4, FMN2, GABRB2, SPRY2, PGPEP1, CARNMT1, SEPTIN12, PGLS, ZNF354C, PER2, TERT, ARMCX1, FNDC8, KRT82, TRPM8, RGS12, KIRREL3, LIPK, ITPRIPL2, OSBPL11, CSNK1G1, ST8SIA6, LRRC38,
CHRND, THAP7, GAL3ST3, GZF1, RUNX2, ZSWIM4, SNX30, CNOT7, BRK1, VPS37D, CHMP6, KCNIP3, PLAT, KNTC1, HSPG2, PSMC3IP, IFT43, SPSB3, MARK3, SLC6A20, BARD1, MST1, CALR, LONRF3, CMKLR2,
PCDHB4, CCIN, ATN1, LPP, PROCR, PAOX, TENT5A, YME1L1, BLVRB, RAP1B, RP1L1, ZBTB26, IL10, PLCL2, LBH, SHC2, UBE2H, IRAG1, NYX, CCAR2, MED17, CROCC, TAB2, C9orf152, PIK3R1,
LARS1, VTN, FOXC1, DNAJA3, CENPM, CHD8, METTL23, FBH1, ZFP57, LOC102723545, MYO15A, TCP11X2, ADCK2, BRINP2, ZNF239, NT5DC2, LITAF, BLK, CSRNP3, KIF27, SIX2, AQP3, CD79A, DRC1, SPATS2L,
CHST1, MTCL1, RRH, PROKR1, OR51I1, AMZ2, ZNF407, LIPT1, TMEM47, OXSM, NUCKS1, KDM6B, ETS2, LARGE2, NXT1, NECAP2, NR4A3, AMHR2, RARS2, GRIK4, DCAF13, UQCC2, MRPS17, CSMD1, SBF1,
DZIP3, JMY, LUC7L3, CALHM2, TMEM217, KY, TMEM132A, ZNF569, ARHGEF7, VPS50, SSRP1, RTN4, HESX1, RAC2, SPMIP5, SMOX, SLC16A11, VN1R4, C3orf70, ATAT1, KCNG2, GPR35, DNASE1L2, TAB3, PARP2,
ENG, VPS45, ARSB, SIX3, XPC, HNRNPH1, IQGAP2, MMP12, CD37, AGBL5, MTA1, ECHDC2, DNAJC4, GPR3, OXLD1, NCOA1, TNFRSF17, ZSCAN5B, TUBGCP2, SAMD14, MLST8, CACFD1, MRPL16, CARD6, CLTRN,
MRPL36, PAPSS2, FUBP1, GNL2, ESM1, DLG5, SNAI1, RRP7A, SEMA3G, MLPH, BKGD, ATAD1, PCDHB5, TMEM150A, PCDHGA9, DARS2, SPATA2, TFEB, C1QA, NME6, PXMP2, FCHO1, SLC29A3, ADRA2B, MPV17L2,
GSK3B, YBEY, APOH, MRPL38, ABCB10, NUP214, EXOC3, CCDC60, OR14J1, EEF1G, GYPC, CYP7B1

Gene set: r9 basal plate
